# opioid receptor binding

Organism: Rattus norvegicus
Source: Gene Ontology annotations
Aspect: molecular function
Evidence codes: IBA biological aspect of ancestor; IEA electronic annotation

Binding to an opioid receptor.

Genes annotated directly (4):
- Npffr2 (neuropeptide FF receptor 2): enables, IEA
- Pdyn (prodynorphin): enables, IBA
- Penk (proenkephalin): enables, IBA
- Pnoc (prepronociceptin): enables, IBA

Further genes annotated to more specific terms (6):
Gnao1 Gnas Grk2 Il2 Sigmar1 Wls

Identifier: GO:0031628
Parent terms: is a G protein-coupled receptor binding
Child terms with annotated genes: delta-type opioid receptor binding (1); kappa-type opioid receptor binding (2); mu-type opioid receptor binding (4)
